# negative regulation of steroid metabolic process (GO:0045939)

Organism: Homo sapiens
Source: miEAA, GO Annotations indirect mature

microRNAs (15):
hsa-miR-7112-5p, hsa-miR-19b-3p, hsa-miR-320c, hsa-miR-320e, hsa-miR-4644, hsa-miR-320d, hsa-miR-4429, hsa-miR-4768-3p, hsa-miR-485-5p, hsa-miR-218-1-3p, hsa-miR-4722-5p, hsa-miR-320b, hsa-miR-320a-3p, hsa-miR-6721-5p, hsa-miR-6089
